Phenotype: Neoplasm of the anterior pituitary
Species: Homo sapiens
Database: Human Phenotype Ontology gene annotations
Description: A tumor (abnormal growth of tissue) of the adenohypophysis, which is also known as the anterior lobe of the pituitary gland.
Identifier: HP:0011750
Synonyms: Neoplasm of the adenohypophysis; Neoplasm of the pars anterior
Parent terms: is a Abnormality of the anterior pituitary; is a Neoplasm of the pituitary gland
Child terms with annotated genes: Pituitary adenoma (52)

Genes with this phenotype in their diseases (15):
- SMARCE1 (SWI/SNF related BAF chromatin remodeling complex subunit E1): Meningioma (ORPHA:2495, occasional)
- BAP1 (BRCA1 associated deubiquitinase 1): Meningioma (ORPHA:2495, occasional)
- SMARCB1 (SWI/SNF related BAF chromatin remodeling complex subunit B1): Full schwannomatosis (ORPHA:93921, very rare); Meningioma (ORPHA:2495, occasional)
- NF2 (NF2, moesin-ezrin-radixin like (MERLIN) tumor suppressor): Full schwannomatosis (ORPHA:93921, very rare); Meningioma (ORPHA:2495, occasional)
- PDGFB (platelet derived growth factor subunit B): Meningioma (ORPHA:2495, occasional)
- SUFU (SUFU negative regulator of hedgehog signaling): Meningioma (ORPHA:2495, occasional)
- TRAF7 (TNF receptor associated factor 7): Meningioma (ORPHA:2495, occasional)
- TERT (telomerase reverse transcriptase): Meningioma (ORPHA:2495, occasional)
- CTNNB1 (catenin beta 1): Craniopharyngioma (ORPHA:54595, very frequent)
- PIK3CA (phosphatidylinositol-4,5-bisphosphate 3-kinase catalytic subunit alpha): Meningioma (ORPHA:2495, occasional)
- SMO (smoothened, frizzled class receptor): Meningioma (ORPHA:2495, occasional)
- LZTR1 (leucine zipper like post translational regulator 1): Full schwannomatosis (ORPHA:93921, very rare)
- BRAF (B-Raf proto-oncogene, serine/threonine kinase): Craniopharyngioma (ORPHA:54595, very frequent)
- COQ6 (coenzyme Q6, monooxygenase): Full schwannomatosis (ORPHA:93921, very rare)
- AKT1 (AKT serine/threonine kinase 1): Meningioma (ORPHA:2495, occasional)

Further genes annotated to more specific terms (50):
- MSH2 (mutS homolog 2)
- CDKN1B (cyclin dependent kinase inhibitor 1B)
- USP48 (ubiquitin specific peptidase 48)
- NEK8 (NIMA related kinase 8)
- ARMC5 (armadillo repeat containing 5)
- POLD1 (DNA polymerase delta 1, catalytic subunit)
- BICC1 (BicC family RNA binding protein 1)
- ATRX (ATRX chromatin remodeler)
- IFNG (interferon gamma)
- CHEK2 (checkpoint kinase 2)
- MSH6 (mutS homolog 6)
- SEMA4A (semaphorin 4A)
- MUTYH (mutY DNA glycosylase)
- GANAB (glucosidase II alpha subunit)
- KRAS (KRas proto-oncogene, GTPase)
- CDKN2B (cyclin dependent kinase inhibitor 2B)
- PRKAR1A (protein kinase cAMP-dependent type I regulatory subunit alpha)
- PKD1 (polycystin 1, transient receptor potential channel interacting)
- NPAT (nuclear protein, coactivator of histone transcription)
- PMS1 (PMS1 homolog 1, mismatch repair system component)
- USP8 (ubiquitin specific peptidase 8)
- PMS2 (PMS1 homolog 2, mismatch repair system component)
- EPCAM (epithelial cell adhesion molecule)
- DNAJB11 (DnaJ heat shock protein family (Hsp40) member B11)
- APC (APC regulator of Wnt signaling pathway)
- BRCA2 (BRCA2 DNA repair associated)
- ATM (ATM serine/threonine kinase)
- TGFBR2 (transforming growth factor beta receptor 2)
- TSC1 (TSC complex subunit 1)
- AIP (AHR interacting HSP90 co-chaperone)
- IFT140 (intraflagellar transport 140)
- GNAS (GNAS complex locus)
- BMPR1A (bone morphogenetic protein receptor type 1A)
- ALG9 (ALG9 alpha-1,2-mannosyltransferase)
- MEN1 (menin 1)
- KDM1A (lysine demethylase 1A)
- YY1 (YY1 transcription factor)
- MLH1 (mutL homolog 1)
- ALG5 (ALG5 dolichyl-phosphate beta-glucosyltransferase)
- CDH23 (cadherin related 23)
- TP53 (tumor protein p53)
- NR3C1 (nuclear receptor subfamily 3 group C member 1)
- RPS20 (ribosomal protein S20)
- GPR101 (G protein-coupled receptor 101)
- IDH2 (isocitrate dehydrogenase (NADP(+)) 2)
- IDH1 (isocitrate dehydrogenase (NADP(+)) 1)
- POLE (DNA polymerase epsilon, catalytic subunit)
- PDE11A (phosphodiesterase 11A)
- PKD2 (polycystin 2, transient receptor potential cation channel)
- TSC2 (TSC complex subunit 2)
